Organism: Homo sapiens
Source: miEAA, miRBase Pubmed precursor

microRNAs (4):
hsa-mir-1972-1 hsa-mir-1972-2 hsa-mir-1973 hsa-mir-1976

microRNA set: 18923441
